Compound: CL-416077
Species: Homo sapiens
Database: Probes & Drugs

Targets (4):
- FFP: biochemical pActivity 4.3
- RORC (RAR related orphan receptor C): biochemical pActivity 4.75
- FTL (ferritin light chain): biochemical pActivity 4.65
- KMT2A (lysine methyltransferase 2A): biochemical pActivity 4.6
